Organism: Homo sapiens
Source: KEA3, KinomeScan library
Content: kinases bound by a drug in KINOMEscan assays

Kinases bound (9):
- LTK (leukocyte receptor tyrosine kinase)
- SRMS (src-related kinase lacking C-terminal regulatory tyrosine and N-terminal myristylation sites)
- PAK3 (p21 (RAC1) activated kinase 3)
- EGFR (epidermal growth factor receptor)
- NEK7 (NIMA related kinase 7)
- EPHA3 (EPH receptor A3)
- LIMK2 (LIM domain kinase 2)
- CDC42BPG (CDC42 binding protein kinase gamma)
- NEK6 (NIMA related kinase 6)

Set: KIN001-021
